Organism: Homo sapiens
Source: Harmonizome dataset Sanger Dependency Map Cancer Cell Line Proteomics
Set type: cell line
Association: gene-cell line associations by differential expression of genes across cell lines
Measurement: protein expression by mass spectrometry

Higher abundance (98):
- KIF13B (kinesin family member 13B)
- NDUFA6 (NADH:ubiquinone oxidoreductase subunit A6)
- CSTB (cystatin B)
- HSD17B8 (hydroxysteroid 17-beta dehydrogenase 8)
- CDK5RAP3 (CDK5 regulatory subunit associated protein 3)
- MCU (mitochondrial calcium uniporter)
- AKAP1 (A-kinase anchoring protein 1)
- PIGR (polymeric immunoglobulin receptor)
- ABHD11 (abhydrolase domain containing 11)
- SUOX (sulfite oxidase)
- PAPSS2 (3'-phosphoadenosine 5'-phosphosulfate synthase 2)
- RNY3P9 (RNY3 pseudogene 9)
- TRMT1 (tRNA methyltransferase 1)
- TST (thiosulfate sulfurtransferase)
- MTIF2 (mitochondrial translational initiation factor 2)
- QNG1 (Q-nucleotide N-glycosylase 1)
- PCK2 (phosphoenolpyruvate carboxykinase 2, mitochondrial)
- GNPNAT1 (glucosamine-phosphate N-acetyltransferase 1)
- CBR4 (carbonyl reductase 4)
- AGL (amylo-alpha-1,6-glucosidase and 4-alpha-glucanotransferase)
- CRYZ (crystallin zeta)
- TYK2 (tyrosine kinase 2)
- HSPA4L (heat shock protein family A (Hsp70) member 4 like)
- SPTBN2 (spectrin beta, non-erythrocytic 2)
- C8orf82 (chromosome 8 open reading frame 82)
- EPHX2 (epoxide hydrolase 2)
- GSKIP (GSK3B interacting protein)
- SPR (sepiapterin reductase)
- GUSB (glucuronidase beta)
- DPP7 (dipeptidyl peptidase 7)
- RPL22L1 (ribosomal protein L22 like 1)
- ACADS (acyl-CoA dehydrogenase short chain)
- CES2 (carboxylesterase 2)
- SUDS3 (SIN3A corepressor complex component SDS3)
- UBE2B (ubiquitin conjugating enzyme E2 B)
- SCAND3 (SCAN domain containing 3)
- NUDT19 (nudix hydrolase 19)
- CBR1 (carbonyl reductase 1)
- DDAH1 (dimethylarginine dimethylaminohydrolase 1)
- HADH (hydroxyacyl-CoA dehydrogenase)
- PLBD1 (phospholipase B domain containing 1)
- POLR2E (RNA polymerase II, I and III subunit E)
- ARFIP1 (ARF interacting protein 1)
- NT5C3A (5'-nucleotidase, cytosolic IIIA)
- OAS3 (2'-5'-oligoadenylate synthetase 3)
- PMM2 (phosphomannomutase 2)
- SERPINB5 (serpin family B member 5)
- CHST9 (carbohydrate sulfotransferase 9)
- SLC4A2 (solute carrier family 4 member 2)
- IPO11 (importin 11)
- PLCB3 (phospholipase C beta 3)
- MEN1 (menin 1)
- AGR2 (anterior gradient 2, protein disulphide isomerase family member)
- LANCL1 (LanC like glutathione S-transferase 1)
- SLC27A4 (solute carrier family 27 member 4)
- MGLL (monoglyceride lipase)
- SIAE (sialic acid acetylesterase)
- GFPT1 (glutamine--fructose-6-phosphate transaminase 1)
- TIMM8B (translocase of inner mitochondrial membrane 8 homolog B)
- GSR (glutathione-disulfide reductase)
- LOC100129924
- ACY1 (aminoacylase 1)
- PLS1 (plastin 1)
- NME3 (NME/NM23 nucleoside diphosphate kinase 3)
- FAHD1 (FAH domain containing oxaloacetate decarboxylase 1)
- CASP2 (caspase 2)
- GATB (glutamyl-tRNA amidotransferase subunit B)
- PNPO (pyridoxamine 5'-phosphate oxidase)
- PSMD5 (proteasome 26S subunit, non-ATPase 5)
- ANK2 (ankyrin 2)
- EFCAB5 (EF-hand calcium binding domain 5)
- IDE (insulin degrading enzyme)
- POFUT2 (protein O-fucosyltransferase 2)
- SDHAF3 (succinate dehydrogenase complex assembly factor 3)
- TKFC (triokinase and FMN cyclase)
- ITPK1 (inositol-tetrakisphosphate 1-kinase)
- GSTM3 (glutathione S-transferase mu 3)
- WRAP53 (WD repeat containing antisense to TP53)
- CRYL1 (crystallin lambda 1)
- PTRH1 (peptidyl-tRNA hydrolase 1 homolog)
- ZCCHC8 (zinc finger CCHC-type containing 8)
- HDHD3 (haloacid dehalogenase like hydrolase domain containing 3)
- THEM6 (thioesterase superfamily member 6)
- GIPC2 (GIPC PDZ domain containing family member 2)
- PRKAR2A (protein kinase cAMP-dependent type II regulatory subunit alpha)
- HPSE (heparanase)
- CTH (cystathionine gamma-lyase)
- PCBD1 (pterin-4 alpha-carbinolamine dehydratase 1)
- PCM1 (pericentriolar material 1)
- CASK (calcium/calmodulin dependent serine protein kinase)
- NAPRT (nicotinate phosphoribosyltransferase)
- MRRF (mitochondrial ribosome recycling factor)
- RDH13 (retinol dehydrogenase 13)
- MPST (mercaptopyruvate sulfurtransferase)
- ACSM4 (acyl-CoA synthetase medium chain family member 4)
- CPS1 (carbamoyl-phosphate synthase 1)
- ENDOG (endonuclease G)
- DMRTB1 (DMRT like family B with proline rich C-terminal 1)

Lower abundance (98):
AAMDC, ABAT, ABR, AFF4, AK4, APOE, ARHGEF7, ARMC6, ATP13A3, BACC1, BCL7C, C1orf159, CCDC43, CETN3, CFL2, CKS1B, COL10A1, COL5A2, DBN1, DCTN5, DHCR24, DNAJB11, DNAJC13, DPP4, DVL2,
EFNB2, ELMO2, EPB41L3, ERCC1, FAHD2A, FAM168A, FKBP14, FSCN1, FXR1, GGA2, GLS2, GNAI2, GOLIM4, HNF1A, HNRNPL, HSPH1, IGF2BP3, IKBKB, ITSN1, KRT14, LAMTOR4, LDHAL6B, MAN1B1, MAP3K7, MAP7D1,
MARCKS, MAST4, MET, METTL2B, MTMR14, NEK7, NTPCR, NUF2, OAS2, OXCT1, PALM, PIN4, PKMYT1, PLD3, PNMA5, PRAF2, PRKRIP1, PRPS1, PTK7, PTPN18, RAB9A, RAD50, RBM4, RHOT1, RRAS,
SCAF4, SDC4, SESN2, SH3BP1, SIRAL1, SNAPC4, SNF8, STK10, STK24, STS, SUSD2, TFPT, TMEM209, TP53BP1, TRAPPC12, TRAPPC6A, UBAC2, UNC119B, UNC13D, UPF3B, VMA21, VRK3, WIZ

Set: IM-95
cell line derived from Gastric Carcinoma Tumour (Cell Model Passports, SIDM00602)
Link: https://cellmodelpassports.sanger.ac.uk/passports/SIDM00602
